microRNA set: Rad21
Species: Mus musculus
Database: miEAA, miRTarBase mature

microRNAs (1):
- mmu-miR-297a-5p
